WAY-320129
Homo sapiens, Probes & Drugs

Targets (6):
- NPC1 (NPC intracellular cholesterol transporter 1): biochemical pActivity 5.25
- RAB9A (RAB9A, member RAS oncogene family): biochemical pActivity 5.2
- SMN1 (survival of motor neuron 1, telomeric): biochemical pActivity 5.75
- KDM4E (lysine demethylase 4E): biochemical pActivity 4.4
- RORC (RAR related orphan receptor C): biochemical pActivity 4.8
- PHKA2 (phosphorylase kinase regulatory subunit alpha 2): biochemical pActivity 4.89
